Phenotype: impaired conditioned place preference behavior
Species: Rattus norvegicus
Database: Rat Genome Database, Mammalian Phenotype annotations
Description: decrease in the ability of an animal to learn and remember an association between a putative rewarding internal state produced by a xenobiotic or drug with a neutral, unchanging environment
Identifier: MP:0009712
Synonyms: decreased conditioned place preference behavior; impaired conditioned place preference behaviour
Parent terms: is a abnormal conditioned place preference behavior; is a impaired conditioning behavior

Genes whose perturbation gives this phenotype (2):
- Bdnf (brain-derived neurotrophic factor): PMID:23583595
- Oprl1 (opioid related nociceptin receptor 1): PMID:27562376
